# Carfilzomib

Organism: Homo sapiens
Source: DSigDB
Evidence: text mining of abstracts

Genes named with it (4):
- BCL2 (BCL2 apoptosis regulator): PMID 23990113, 23826755, 23515408, 22204764, 24120758
- CDT1 (chromatin licensing and DNA replication factor 1): PMID 23475625, 23475625, 22235146, 24915039, 22734651
- CTRL (chymotrypsin like): PMID 21609842, 21355079, 22994535, 22929803, 24027330, 21247387
- PARP2 (poly(ADP-ribose) polymerase 2): PMID 23826755, 22411899, 24801128, 24418325, 24968890
